# mitochondrial fusion

Organism: Schizosaccharomyces pombe
Source: Gene Ontology annotations
Aspect: biological process
Evidence codes: IBA biological aspect of ancestor; IMP mutant phenotype; ISS sequence or structural similarity

Merging of two or more mitochondria within a cell to form a single compartment.

Genes annotated directly (3):
- msp1 (dynamin family GTPase Msp1): involved in, IMP PMID:15710398; IMP PMID:9928955; IBA
- fzo1 (dynamin-like GTPase fzo1): involved in, IBA
- dml1 (GTPase dml1): involved in, ISS

Further genes annotated to more specific terms (1):
- ugo1 (transport protein Ugo1)

Identifier: GO:0008053
Synonyms: mitochondrion fusion
Parent terms: is a mitochondrion organization; is a organelle fusion
Child terms with annotated genes: mitochondrial outer membrane fusion (2); mitochondrial inner membrane fusion (1)
